IRF9 (interferon regulatory factor 9)
Homo sapiens, ChEA3 tissue library, muscle

Content: genes co-expressed with the factor in samples of this tissue

Co-expressed genes (300):
SHFL DTX3L UBE2L6 DHX58 IFI6 UBA7 PLSCR1 TRIM21 IFIT5 BTN3A3 IFI16 IFI35 APOL2 B2M PARP9 SP110 STAT2 ZNFX1 CD68 TRIM34 ISG15 EPSTI1 GBP1 SLC15A3 SAMD9L
TAP2 RTP4 GBP3 DDX60 TDRD7 HLA-A TLR3 HERC6 IFITM1 PARP12 OAS3 IFIH1 PSMB8 PARP14 OAS2 PHF11 LGALS3BP TRIM5 IFI44L LY6E TAP1 CAPG APOL1 USP18 SAMD9
IFI44 OAS1 NT5E ANO7L1 IFIT3 HLA-E EIF2AK2 RIGI HLA-C SCARB2 IFIT1 MX1 RP11-383F6.1 STAT1 CTSL UNC93B1 HERC5 PARP10 HLA-B PSMB9 DDX60L IFI27 IFIT2 TRIM25 ADAR
PLAAT2 IRF7 HELZ2 TRIM22 SP100 OGFR THEMIS2 TRIM14 SECTM1 GBP2 PARP4 FAS AKR1C1 BTN3A1 STAT6 VEGFC RAB27B CASP4 DPYD PTGFR TMEM171 ZC3HAV1 AC009950.1 EMP3 TMEM123
CXCL11 HRH1 RP11-72M10.4 S100A6 ZDHHC4P1 HIF1A RAB8B IFI30 SOAT1 CD44 RP11-717K11.2 TNFRSF6B TMCO4 OASL IL10RB TRIM26 IL7R PI4K2B EVC2 MX2 S100A3 GNS CLMP HSD3B7 HEXB
TMSB10 BIRC3 MVP CCDC89 PLAAT4 APOBEC3G IL4I1 PRDM8 GCNT1 RNF213 TMX1 RP11-686D22.3 CASP1 BTN3A2 ISG20 CSF1 ELL2 AIM2 CCBE1 SLFN12 MAX LPAR1 GALNT5 TIPE3 JADE2
MLKL SLC6A15 TWIST1 GBP5 BBS12 TRADD C1RL TGFBR2 TM2D2 RND3 CMTR1 CNP LGALS3 ARL14EPL SCPEP1 MT1E ELF1 SLC25A43 TXLNA GLYATL2 NMI MAP4K4 PML XPC EXOC1
HPS3 CEP164 GSDMD IFNB1 LAYN PSORS1C1 WASHC4 TBK1 WASHC2A SLC39A6 STAMBPL1 GPR176 B3GNT9 ACSL4 FKBP15 PANK2 BLZF1 SP140L RPSAP52 PYCARD LAMP1 TNFSF13B SYT11 CD5L TMTC1
MME LTBR SAR1A FAM111A PSEN1 CARD6 CASP7 DPP4 DENND2D GREM1 SPART DSTNP1 PRNP PRSS23 OLFML3 ATP5PBP1 NUDT18 DMRTC2 PSME2 MYF5 IQGAP1 AC097711.1 ADH5 HNRNPLP1 GBA1
SLC41A2 LGALS8 BBS7 CBR1 UHRF2 GPR39 AC090094.1 RP3-399J4.4 WARS1 SLFN5 AGTRAP SHISA5 PPM1M CREBL2 SLC43A3 TMEM165 CTSO PLEKHA4 LRRC8D TNFAIP8 STK17A NLRC5 TUT7 ALCAM TMEM50A
RETREG2 HLA-F TNFRSF1A APH1B ANKIB1 TRIM38 CA9 RRAS2 NIBAN2 PXK TRAM1 ARHGEF28 RIPK1 TMEM43 SLC31A2 WASHC2C EDEM2 TK2 PI4K2A PIGV AC007253.1 SNX14 EVC LRRC17 IL1R1
ZMPSTE24 SNX6 TMOD3 FAM114A1 TM9SF1 ANTXR2 COMT ETV7 ZNF229 ABHD5 PID1 PNPT1 RP11-134F2.8 PLEKHO2 SNX33 C2 C1R NIPAL2 CTTN IRAK4 PDCD6IP SEC22C TWF1 C1GALT1C1 IL12A
